antimonite transmembrane transport
Pseudomonas aeruginosa PAO1, Gene Ontology annotations

The directed movement of antimonite into, out of or within a cell, or between cells, by means of some agent such as a transporter or pore.

Identifier: GO:0015699
Parent terms: is a inorganic anion transport; is a transmembrane transport
Aspect: biological process
Evidence codes: IEA electronic annotation

Genes annotated directly (1):
- arsB (arsenite-antimonite efflux pump ArsB): involved in, IEA
